Structure: ABprpapa
Species: Caenorhabditis elegans
Database: Alliance of Genome Resources curated wild-type expression
Description: embryonic cell
Identifier: WBbt:0006259
Parent terms: is a embryonic cell

Genes expressed here (5):
- egl-18 (Putative transcription factor egl-18): (Nematoda Life Stage, in situ reporter) PMID:11532911
- elt-6 (Transcription factor elt-6): (Nematoda Life Stage, in situ reporter) PMID:11532911
- hlh-2 (Helix-loop-helix protein hlh-2): (Nematoda Life Stage, immunohistochemistry) PMID:9187144
- pes-1 (Forkhead box protein pes-1): (Nematoda Life Stage, in situ reporter) PMID:8162851
- ten-1 (EGF-like domain-containing protein;Teneurin-1;Tox-GHH domain-containing protein): (Nematoda Life Stage, in situ reporter) PMID:15936327
